[hydroxymethylglutaryl-CoA reductase (NADPH)] kinase activity
Mus musculus, Gene Ontology annotations

Catalysis of the reaction: [3-hydroxy-3-methylglutaryl-CoA reductase (NADPH)] + ATP = [3-hydroxy-3-methylglutaryl-CoA reductase (NADPH)] phosphate + ADP.

Identifier: GO:0047322
Parent terms: is a protein serine/threonine kinase activity
Aspect: molecular function
Evidence codes: IEA electronic annotation; ISO sequence orthology; ISS sequence or structural similarity; NAS non-traceable author statement

Genes annotated directly (2):
- Prkaa2 (protein kinase, AMP-activated, alpha 2 catalytic subunit): enables, IEA; ISS; ISO
- Prkaa1 (protein kinase, AMP-activated, alpha 1 catalytic subunit): enables, IEA; ISS; ISO

Complexes and other annotated entities (5):
- AMPK complex, alpha2-beta1-gamma1 variant: enables, NAS PMID:2369897
- AMPK complex, alpha1-beta2-gamma1 variant: enables, NAS PMID:2369897
- AMPK complex, alpha2-beta2-gamma3 variant: enables, NAS PMID:2369897
- AMPK complex, alpha2-beta2-gamma1 variant: enables, NAS PMID:2369897
- AMPK complex, alpha1-beta1-gamma2 variant: enables, NAS PMID:2369897
